Organism: Arabidopsis thaliana
Source: Gene Ontology annotations
Aspect: biological process
Evidence codes: IBA biological aspect of ancestor; IEA electronic annotation; IGI genetic interaction; IMP mutant phenotype

Genes annotated directly (32):
- AFH14 (Formin Homology 14): acts upstream of or within, IMP PMID:20709814 | involved in, IBA
- AT1G15940 (Tudor/PWWP/MBT superfamily protein): acts upstream of or within, IGI with AT1G15940, AT1G77600, AT4G31880, AT5G47690 PMID:26648949 | involved in, IEA
- AT3G56250 (uncharacterized protein): involved in, IMP PMID:38830897
- AT4G15890 (binding protein): acts upstream of or within, IMP PMID:27385818
- AT4G31880 (transcriptional regulator): acts upstream of or within, IGI with AT1G15940, AT1G77600, AT4G31880, AT5G47690 PMID:26648949 | involved in, IEA
- AT5G10950 (Tudor/PWWP/MBT superfamily protein): involved in, IEA
- AT5G15060 (Lateral organ boundaries (LOB) domain family protein): involved in, IBA
- AT5G18700 (kinase family with ARM repeat domain-containing protein): involved in, IMP PMID:23451828
- AT5G42740 (Sugar isomerase (SIS) family protein): involved in, IMP PMID:36271861
- AT5G47690 (binding protein): acts upstream of or within, IGI with AT1G15940, AT1G77600, AT4G31880, AT5G47690 PMID:26648949 | involved in, IEA
- AT5G57790 (uncharacterized protein): acts upstream of or within, IMP PMID:25693728 | involved in, IBA
- ATB' ALPHA (Protein phosphatase 2A regulatory B subunit family protein): acts upstream of or within, IGI with ATB' BETA PMID:30061120
- ATB' BETA (Protein phosphatase 2A regulatory B subunit family protein): acts upstream of or within, IGI with ATB' ALPHA PMID:30061120
- CALS5 (callose synthase 5): acts upstream of or within, IMP PMID:15842618
- CYCA1;2 (CYCLIN A1;2): acts upstream of or within, IMP PMID:11706195
- EMS1 (Leucine-rich repeat transmembrane protein kinase): acts upstream of or within, IMP PMID:12154130
- GSL10 (glucan synthase-like 10): acts upstream of or within, IMP PMID:18315544
- GSL8 (glucan synthase-like 8): acts upstream of or within, IMP PMID:18315544
- JASON (aspartyl/glutamyl-tRNA(Asn/Gln) amidotransferase subunit): acts upstream of or within, IMP PMID:21257792 | involved in, IMP PMID:25757555
- LBD27 (LOB domain-containing protein 27): acts upstream of or within, IMP PMID:21105930 | involved in, IBA
- MOB1-like (Mob1/phocein family protein): acts upstream of or within, IMP PMID:21641974
- MS2: acts upstream of or within, IMP PMID:9351246
- MS5 (Tetratricopeptide repeat (TPR)-like superfamily protein): acts upstream of or within, IMP PMID:9750346 | involved in, IMP; IMP PMID:21119056; IMP PMID:9451956
- PLC2 (phospholipase C 2): acts upstream of or within, IMP PMID:26340337
- PRD3 (putative recombination initiation defects 3): involved in, IBA
- PS1: involved in, IMP PMID:25757555
- PSS1 (phosphatidyl serine synthase family protein): involved in, IMP PMID:21554450
- QRT3 (Pectin lyase-like superfamily protein): acts upstream of or within, IMP PMID:14551328
- SAMBA (valine-tRNA ligase): acts upstream of or within, IMP PMID:22869741 | involved in, IBA
- SERK1 (somatic embryogenesis receptor-like kinase 1): acts upstream of or within, IMP PMID:16284305; IGI with SERK2 PMID:18667726
- SERK2 (somatic embryogenesis receptor-like kinase 2): acts upstream of or within, IMP PMID:16284305; IGI with SERK1 PMID:18667726
- SPL8 (squamosa promoter binding protein-like 8): acts upstream of or within, IMP PMID:12671094

GO term: microsporogenesis
The process in which the microsporocyte undergoes meiosis, giving rise to four haploid microspores.
Identifier: GO:0009556
Synonyms: microspore development
Parent terms: is a plant-type sporogenesis; part of pollen development
